Organism: Homo sapiens
Source: ChEA3 tissue library, lung
Content: genes co-expressed with the factor in samples of this tissue

Co-expressed genes (300):
RAB3A, EEF1DP2, SCAMP3, CH17-270A2.2, RPSAP43, BSG, WASHC2EP, RPL23AP11, RP11-401E9.3, OR51K1P, CDC123, RBM42, DPP3, MBLAC1, RPS26P2, CTD-2013N17.1, RP11-301M17.1, SEPTIN7P6, SF3A2, BOLA2B, ZNRF2P2, RP5-878I13.1, RP11-472I20.5, EAF1, RNF121,
MADCAM1, PRKCSH, GLYCTK, ST3GAL1P1, PEMT, RPL13P6, HSPBP1, GAPDHP2, KLF2P2, TUBB8P11, RP11-553P9.1, E2F4, RP11-1021N1.1, GAPDHP70, FAM86FP, ANXA2P2, RP11-490H24.5, AC108479.2, PUSL1, HSD17B1, MANBAL, MRGPRF, UBE2Q2P6, TPM3P1, FAM86KP,
RP11-29H23.5, GAPDHP40, RPL31P35, GAPDHP67, AC092835.2, NRSN2, AC007016.3, RPL14P1, PFDN2, PRR34, UBXN8, KRTAP1-1, CSTF1, HSP90AB4P, DNAJA1P3, INHCAP, ZBTB49, FKBP1C, BCL7C, RUVBL1, PYY2, HSPB1P1, GOT2, AC125238.2, SPATC1L,
RPL23AP18, PNPLA3, RP11-145E5.5, EEF1A1P6, TRAJ35, SUGT1P3, TLK1P1, RCN3, STUB1, FBXL22, CTB-70D19.1, AC083855.5, NAGLU, MTCO3P27, RPL34P29, FAM161B, PRIM2, RP11-319C21.1, CWC15, LAPTM4BP2, TOMM22P1, RPS3AP2, AC012671.2, RP11-669B18.1, ATP5MGP7,
ATP1B3P1, SYNJ2BP-COX16, RP11-1O7.1, TCAF2P1, OR7E100P, RP11-113D6.3, KDM4D, RP11-366L18.1, RP1-128O3.6, AC091633.2, CYP4F9P, PEBP1P1, RAET1G, TMEM256-PLSCR3, RP11-64C12.3, PSPC1P1, TUBA1B, RP11-452G18.2, RP1-276J11.2, LRRC37A5P, LA16C-306E5.2, AC007389.2, GAPDHP60, RP3-399J4.2, OR5M2P,
RIOX1, MRPL4, TPBGL, IPO4, RPS20P1, RPL15P18, OR55B1P, HAGHL, CTA-351J1.1, HGH1, RPL12P19, CAVIN3, RPL5P26, RP11-927P21.7, TRIOBP, GRWD1, RP11-213G2.1, PRPF31, GRAMD4P4, CNN2P12, RP5-1065J22.4, AAMP, CASTOR2, EEF1A1P42, GAPDHP63,
OGFOD2, AL135791.1, RP11-440E5.1, EIF4A1P3, VPS11, RP11-140L24.3, RP11-81A22.5, WASHC2FP, H2AX, RP11-10G12.2, RP11-430H12.2, RPS4XP14, RPL31P7, PABPC1P4, SELENOM, SHISA4, NOL12, EPGN, MTX1, THAP7, GAPDHP64, OR51F2, RP11-16L9.1, BOLA2, CSNK2A3,
RPL12P37, LRPAP1, RP11-25H11.1, MTND2P18, CENPBD1P, CTA-326K9.1, KLC2, RP11-463H24.1, HNRNPCP2, FOXD3, PCBP2P1, NBPF17P, GLUD1P3, RP11-420H19.3, HSPA8P5, PFN1, RPL31P1, AC009414.1, POLDIP2, GAPDHP68, PKMP5, SLC39A9, RPL32P26, RP11-19G24.1, EBI3,
SNAP47, STRIP1, RPS3AP43, TMED9, ZNF840P, TMUB1, SPNS1, RP11-453E17.3, PA2G4, PDCD2L, OR7E10P, DHX29, RPL12P13, ATG101, GOLGA8M, MTRF1LP2, POTEJ, RP11-505K9.4, SMURF2P1, KRTAP2-3, ACTG1P20, GTF2IP23, TP53I13, FDPS, FAM86HP,
TUBA1C, RP11-686G8.1, HM13, VAMP1, CCL26, RPL23AP64, RP11-377K22.2, AC013404.1, RP11-439A17.5, AC027682.1, MYG1, AC018804.6, ALKBH6, CTD-2575K13.6, GAPDHP69, RP4-614O4.11, RP11-220D10.1, AC073135.8, CICP6, RP11-407P15.1, APOBEC3B, TMEM102, TCAF1P1, CDRT15, RPL13AP6,
OR7E117P, RPS9P1, RP11-220I1.4, RP11-123K3.4, RPL23AP51, AC213203.1, PGDP1, STT3A, DDN, REEP4, TWIST2, RPL7AP73, SPINK7, RNF2P1, NUDT8, RPL23AP74, GSTT1, ADRM1, ABCC6P1, AP1S1, AL450992.6, AC005779.2, FIGNL2, PTMAP2, RGS4,
RPS15, CCL27, SDR42E2, EEF1A1P24, USP11, R3HDML, COQ10A, RSU1P2, AC010642.2, OR2A4, RPAP1, COX8A, TOMM20P4, POLR2H, RP1-102E24.9, MED29, RP3-511B24.5, ZNF212, SAPCD1, FADD, RPL9P2, CDRT15P1, PSMD7, CTD-2574D22.6, FXYD6-FXYD2

Transcription factor: ZBTB45 (zinc finger and BTB domain containing 45)
